Organism: Mus musculus
Source: Gene Ontology annotations
Aspect: biological process
Evidence codes: IMP mutant phenotype

Genes annotated directly (2):
- Fgfr1 (fibroblast growth factor receptor 1): involved in, IMP PMID:20410112
- Fgfr2 (fibroblast growth factor receptor 2): involved in, IMP PMID:20410112

GO term: fibroblast growth factor receptor signaling pathway involved in orbitofrontal cortex development
The series of molecular signals generated as a consequence of a fibroblast growth factor-type receptor binding to one of its physiological ligands, which contributes to the progression of the orbitofrontal cortex over time from its initial formation until its mature state.
Identifier: GO:0035607
Synonyms: FGF receptor signaling pathway involved in orbitofrontal cortex development; FGFR signaling pathway involved in orbitofrontal cortex development; fibroblast growth factor receptor signalling pathway involved in orbitofrontal cortex development
Parent terms: is a fibroblast growth factor receptor signaling pathway; part of orbitofrontal cortex development
